Organism: Homo sapiens
Source: CellMarker 2.0
Tissue: Lymph node
Condition: Hodgkin Lymphoma

Marker genes (8):
- IL2RA (interleukin 2 receptor subunit alpha): experiment (PMID 31857391)
- FOXP3 (forkhead box P3): experiment (PMID 31857391)
- LAG3 (lymphocyte activating 3): experiment (PMID 31857391)
- CTLA4 (cytotoxic T-lymphocyte associated protein 4): experiment (PMID 31857391)
- TNFRSF18 (TNF receptor superfamily member 18): experiment (PMID 31857391)
- IKZF4 (IKAROS family zinc finger 4): experiment (PMID 31857391)
- IKZF2 (IKAROS family zinc finger 2): experiment (PMID 31857391)
- LGMN (legumain): experiment (PMID 31857391)

Cell type: Regulatory T(Treg) cell, Lymph node, Hodgkin Lymphoma
Cell Ontology: CL:0000815
Papers: Single-Cell Transcriptome Analysis Reveals Disease-Defining T-cell Subsets in the Tumor Microenvironment of Classic Hodgkin Lymphoma. Cancer discovery 2019 (PMID 31857391)
